long-chain (3S)-3-hydroxyacyl-CoA dehydrogenase (NAD+) activity
Xenopus tropicalis, Gene Ontology annotations

Catalysis of the reaction: a long-chain (3S)-3-hydroxy fatty acyl-CoA + NAD+ = a long-chain 3-oxo-fatty acyl-CoA + H+ + NADH. A long-chain fatty acid has an aliphatic tail containing 13 to 22 carbons.

Identifier: GO:0016509
Parent terms: is a (3S)-3-hydroxyacyl-CoA dehydrogenase (NAD+) activity
Aspect: molecular function
Evidence codes: IBA biological aspect of ancestor; IEA electronic annotation

Genes annotated directly (1):
- hadha (hydroxyacyl-CoA dehydrogenase trifunctional multienzyme complex subunit alpha): enables, IEA; IBA
